Organism: Escherichia coli K-12
Source: Gene Ontology annotations
Aspect: cellular component
Evidence codes: NAS non-traceable author statement

Genes annotated directly (4):
- cheY (chemotaxis protein CheY): located in, NAS PMID:17050923
- fliM (flagellar motor switch protein FliM): located in, NAS PMID:17050923; NAS PMID:21673657
- fliN (flagellar motor switch protein FliN): located in, NAS PMID:17050923; NAS PMID:21673657
- fliG (flagellar motor switch protein FliG): located in, NAS PMID:17050923; NAS PMID:21673657

Complexes and other annotated entities (2):
- Flagellar Motor Switch Complex, CW variant: located in, NAS PMID:17050923
- Flagellar Motor Switch Complex, CCW variant: located in, NAS PMID:21673657

GO term: bacterial-type flagellum rotor complex
The rotor complex of the bacterial-type flagellum consists of a membrane-anchored ring and the motor switch complex, which participates in the conversion of proton/Na+ energy into the mechanical work of rotation and controls the direction of flagellar rotation.
Identifier: GO:0120107
Parent terms: is a cellular anatomical structure; part of bacterial-type flagellum motor
